GO term: galactose metabolic process
Species: Candida tropicalis MYA-3404
Database: Gene Ontology annotations
Description: The chemical reactions and pathways involving galactose, the aldohexose galacto-hexose. D-galactose is widely distributed in combined form in plants, animals and microorganisms as a constituent of oligo- and polysaccharides; it also occurs in galactolipids and as its glucoside in lactose and melibiose.
Identifier: GO:0006012
Synonyms: galactose metabolism
Parent terms: is a hexose metabolic process
Child terms with annotated genes: galactose catabolic process (5)
Aspect: biological process
Evidence codes: IEA electronic annotation

Genes annotated directly: acts upstream of or within, IEA (7):
- CPH1 (homeodomain family transcription factor)
- REP1 (Rep1p)
- CTRG_03606 (uncharacterized protein)
- GAL10 (bifunctional UDP-glucose 4-epimerase/aldose 1-epimerase)
- GAL4 (galactose-responsive transcription factor)
- GAL1 (galactokinase)
- GAL7 (UDP-glucose:hexose-1-phosphate uridylyltransferase)

Further genes annotated to more specific terms (2):
RTG1, RTG3
